GO term: formyl-CoA transferase activity
Species: Escherichia coli K-12
Database: Gene Ontology annotations
Description: Catalysis of the reaction: formyl-CoA + oxalate = formate + oxalyl-CoA.
Identifier: GO:0033608
Parent terms: is a CoA-transferase activity
Aspect: molecular function
Evidence codes: IDA direct assay; IEA electronic annotation

Genes annotated directly (1):
- frc (formyl-CoA transferase): enables, IDA PMID:18245280; IEA
